# m-AAA complex

Organism: Aspergillus nidulans FGSC A4
Source: Gene Ontology annotations
Aspect: cellular component
Evidence codes: IBA biological aspect of ancestor

Protease complex of the mitochondrial inner membrane that is involved in mitochondrial protein turnover and in processing of proteins imported into mitochondria.

Genes annotated directly (1):
- ANIA_04557 (ATP-dependent metallopeptidase FtsH/Yme1/Tma family protein): part of, IBA

Identifier: GO:0005745
Parent terms: is a inner mitochondrial membrane protein complex; is a peptidase complex
